Disease: immunodeficiency 65, susceptibility to viral infections
Species: Homo sapiens
Database: GenCC gene-disease validity submissions
Identifier: MONDO:0032848

Genes (1):
- IRF9 (interferon regulatory factor 9): limited (unknown, Labcorp Genetics (formerly Invitae)) PMID:30143481; moderate (autosomal recessive, PanelApp Australia) PMID:30143481 PMID:30826365; moderate (autosomal recessive, ClinGen) PMID:9242679 PMID:22496215
